Organism: Homo sapiens
Source: DSigDB
Evidence: PubChem bioassay activity

Targets (23):
- AHR (aryl hydrocarbon receptor): AhR Potency (uM) 13.6715 uM
- APP (amyloid beta precursor protein)
- AR (androgen receptor): Ratio Potency (uM) 0.0180469 uM; Ratio Potency (uM) 0.0364749 uM; Potency 0.0379 uM
- CFTR (CF transmembrane conductance regulator)
- CHRM4 (cholinergic receptor muscarinic 4)
- CYP3A4 (cytochrome P450 family 3 subfamily A member 4): Potency 1.9953 uM
- ESR1 (estrogen receptor 1): Potency 0.0137 uM; ER Potency (uM) 0.0144816 uM; ER Potency (uM) 0.101922 uM; Potency 0.2985 uM
- GMNN (geminin DNA replication inhibitor): Potency 0.0168 uM; Potency 0.0211 uM; Potency 0.0231 uM
- JAK2 (Janus kinase 2)
- KLF5 (KLF transcription factor 5)
- MDM2 (MDM2 proto-oncogene)
- MDM4 (MDM4 regulator of p53)
- MITF (melanocyte inducing transcription factor)
- NFKB1 (nuclear factor kappa B subunit 1)
- NR0B1 (nuclear receptor subfamily 0 group B member 1): IC50 2.145 uM
- NR1H4 (nuclear receptor subfamily 1 group H member 4)
- NR5A1 (nuclear receptor subfamily 5 group A member 1)
- PAX8 (paired box 8): AC50_uM 0.26 uM
- RELA (RELA proto-oncogene, NF-kB subunit)
- STAT3 (signal transducer and activator of transcription 3)
- STK33 (serine/threonine kinase 33)
- TDP1 (tyrosyl-DNA phosphodiesterase 1): Potency 0.0231 uM; Potency 0.0251 uM; Potency 0.0461 uM; Potency 0.0473 uM
- VDR (vitamin D receptor)

Compound: podophyllotoxin
